GO term: epidermal lamellar body
Species: Sus scrofa
Database: Gene Ontology annotations
Description: A specialized secretory organelle found in keratinocytes and involved in the formation of an impermeable, lipid-containing membrane that serves as a water barrier and is required for correct skin barrier function.
Identifier: GO:0097209
Parent terms: is a lamellar body
Child terms with annotated genes: epidermal lamellar body membrane (1)
Aspect: cellular component
Evidence codes: IEA electronic annotation

Genes annotated directly: located in, IEA (4):
- ABCA12 (ATP binding cassette subfamily A member 12)
- KLK5 (kallikrein related peptidase 5)
- KLK7 (kallikrein related peptidase 7)
- SPINK5 (serine peptidase inhibitor Kazal type 5)
